Organism: Homo sapiens
Source: miEAA, miRTarBase mature

microRNAs (51):
- hsa-miR-1908-5p
- hsa-miR-6721-5p
- hsa-miR-6894-5p
- hsa-miR-4768-3p
- hsa-miR-6876-5p
- hsa-miR-608
- hsa-miR-100-3p
- hsa-miR-7847-3p
- hsa-miR-6836-5p
- hsa-miR-4632-5p
- hsa-miR-6735-5p
- hsa-miR-663a
- hsa-miR-1178-5p
- hsa-miR-3165
- hsa-miR-4763-3p
- hsa-miR-6879-5p
- hsa-miR-5197-3p
- hsa-miR-3202
- hsa-miR-7154-3p
- hsa-miR-1909-3p
- hsa-miR-9500
- hsa-miR-8071
- hsa-miR-765
- hsa-miR-6731-5p
- hsa-miR-3190-3p
- hsa-miR-4476
- hsa-miR-363-5p
- hsa-miR-548e-5p
- hsa-miR-6510-5p
- hsa-miR-1293
- hsa-miR-6880-5p
- hsa-miR-3185
- hsa-miR-6132
- hsa-miR-6787-5p
- hsa-miR-655-5p
- hsa-miR-6828-5p
- hsa-miR-6745
- hsa-miR-7515
- hsa-miR-4433a-3p
- hsa-miR-4436b-3p
- hsa-miR-6825-5p
- hsa-miR-2278
- hsa-miR-4483
- hsa-miR-766-5p
- hsa-miR-4651
- hsa-miR-4533
- hsa-miR-1258
- hsa-miR-7843-5p
- hsa-miR-6722-3p
- hsa-miR-7106-5p
- hsa-miR-1207-5p

microRNA set: PACSIN1
